Organism: Mus musculus
Source: SMPDB, Enrichment Map gene sets
Note: members projected from human orthologs

Genes (21):
- Acat2 (acetyl-Coenzyme A acetyltransferase 2)
- Cyp51 (cytochrome P450, family 51)
- Dhcr24 (24-dehydrocholesterol reductase)
- Ebp (EBP cholestenol delta-isomerase)
- Fdft1 (farnesyl diphosphate farnesyl transferase 1)
- Fdps (farnesyl diphosphate synthetase)
- Ggps1 (geranylgeranyl diphosphate synthase 1)
- Hmgcr (3-hydroxy-3-methylglutaryl-Coenzyme A reductase)
- Hsd17b7 (hydroxysteroid (17-beta) dehydrogenase 7)
- Idi1 (isopentenyl-diphosphate delta isomerase)
- Lipa (lipase A, lysosomal acid type)
- Lss (lanosterol synthase)
- Msmo1 (methylsterol monoxygenase 1)
- Mvd (mevalonate (diphospho) decarboxylase)
- Mvk (mevalonate kinase)
- Nsdhl (NAD(P) dependent steroid dehydrogenase-like)
- Pmvk (phosphomevalonate kinase)
- Sc5d (sterol-C5-desaturase)
- Soat1 (sterol O-acyltransferase 1)
- Sqle (squalene epoxidase)
- Tm7sf2 (transmembrane 7 superfamily member 2)

Pathway: Ibandronate Action Pathway
Identifier: SMP0000079
